Organism: Homo sapiens
Source: DrugCentral

Targets (10):
- PDGFRB (platelet derived growth factor receptor beta): inhibitor; pIC50 7.409; kinase
- KDR (kinase insert domain receptor): inhibitor; mechanism of action; pIC50 8.398; kinase
- EGFR (epidermal growth factor receptor): inhibitor; pIC50 5.187; kinase
- CA5A (carbonic anhydrase 5A): pKi 6.88; enzyme
- FLT4 (fms related receptor tyrosine kinase 4): inhibitor; mechanism of action; pIC50 8.284; kinase
- FLT1 (fms related receptor tyrosine kinase 1): inhibitor; mechanism of action; pIC50 7.658; kinase
- KIT (KIT proto-oncogene, receptor tyrosine kinase): inhibitor; mechanism of action; pIC50 7; kinase
- RET (ret proto-oncogene): inhibitor; mechanism of action; pKi 8.82; kinase
- PDGFRA (platelet derived growth factor receptor alpha): inhibitor; mechanism of action; pIC50 7.292; kinase
- FGFR1 (fibroblast growth factor receptor 1): inhibitor; mechanism of action; pIC50 7.337; kinase

Compound: lenvatinib
